Organism: Homo sapiens
Source: Harmonizome dataset HMDB Metabolites of Enzymes
Set type: metabolite
Association: protein-metabolite associations by manual literature curation
Measurement: association by literature curation

Genes (34):
APOA1 APOA4 APOA5 APOB APOC3 APOE CD36 CEL CES1 CETP CPT1A CPT1B CPT2 DGAT1 DGAT2 LIPA LIPC LIPE LIPF LIPG LPL MGLL MOGAT1 MOGAT2 MOGAT3
MTTP P4HB PLB1 PNLIP PNLIPRP1 PNLIPRP2 PNPLA3 PNPLA4 SLC27A1

Set: TG(18:0/20:2n6/16:1(9Z))
Link: http://www.hmdb.ca/metabolites/HMDB45132
